Gene list: 16948840-Table1
Species: Homo sapiens
Database: Harmonizome dataset GeneSigDB Published Gene Signatures
Study: PMID:16948840
Link: http://genesigdb.org/genesigdb/signaturedetail.jsp?signatureId=16948840-Table1
Set type: PubMedID
Association: gene-PubMedID associations by PubMedID of publication reporting gene signature
Measurement: association by data aggregation

Genes (19):
SERPINE1, AHCYL1, HELLS, LRRFIP1, SEC23A, JUN, ID1, CCL2, JUNB, EFNA1, IL11, MSMO1, BHLHE40, IER2, HSPA4, KLF10, IER3, CCN1, CCN2
